Organism: Macaca mulatta
Source: Gene Ontology annotations
Aspect: cellular component
Evidence codes: IEA electronic annotation

Genes annotated directly: located in, IEA (28):
KIF5A, AP3D1, MGARP, TMEM108, AP3B1, PAFAH1B1, TRIM46, LOC703921, ARMCX3, KIFC2, BLOC1S3, ARMCX1, ARL8A, ARMC10, ARL8B, DYNC1H1, AP3B2, ZC3H14, KIF1A, ARMCX2, KIF1C, KIF3A, SYBU, KIF1B, DTNBP1,
ACTR10, KIF5B, KIF5C

GO term: axon cytoplasm
Any cytoplasm that is part of a axon.
Identifier: GO:1904115
Synonyms: axoplasm
Parent terms: is a neuron projection cytoplasm; part of axon
